# mRNA transport

Organism: Drosophila melanogaster
Source: Gene Ontology annotations
Aspect: biological process
Evidence codes: IBA biological aspect of ancestor; IDA direct assay; IEA electronic annotation; IGI genetic interaction; IMP mutant phenotype

The directed movement of mRNA, messenger ribonucleic acid, into, out of or within a cell, or between cells, by means of some agent such as a transporter or pore.

Genes annotated directly (10):
- Slbp (Stem-loop binding protein): involved in, IBA
- DCTN2-p50 (Dynactin 2, p50 subunit): involved in, IDA PMID:22366687
- egl (egalitarian): involved in, IDA PMID:16009136; IMP PMID:16860745
- ncd (non-claret disjunctional): involved in, IGI with alphaTub67C PMID:25390693; IMP PMID:25390693
- Dlic (Dynein light intermediate chain): involved in, IDA PMID:22366687
- Fmr1 (Fragile X messenger ribonucleoprotein 1): involved in, IMP PMID:18655836; IBA
- DCTN1-p150 (Dynactin 1, p150 subunit): involved in, IMP PMID:16009136
- BicD (Bicaudal D): involved in, IDA PMID:16009136; IMP PMID:16860745
- alphaTub67C (alpha-Tubulin at 67C): involved in, IMP PMID:25390693
- Arc1 (Activity-regulated cytoskeleton associated protein 1): involved in, IDA PMID:29328915

Genes annotated directly: involved in, IEA (5):
CG1421, Ntf-2, nxf2, Ntf-2r, sbr

Further genes annotated to more specific terms (40):
Ran, Nxf3, CG8149, Nup214, Nup107, dsx-c73A, e(y)2b, Cbp80, Dbp80, Nup358, Nup133, xmas, Nup93-1, Nxt1, Cbp20, CG7907, Sem1, Nup160, Gle1, CG18259, thoc5, Mgtor, Nup93-2, tex, Hpr1,
Ref1, tho2, Nup75, sqd, PCID2, Ran-like, e(y)2, CG6961, thoc6, Ref2, Sgf11, CG9915, Hel25E, mbo, thoc7

Identifier: GO:0051028
Parent terms: is a RNA transport
Child terms with annotated genes: mRNA export from nucleus (42)
